microRNA set: G protein-coupled photoreceptor activity (GO:0008020)
Species: Mus musculus
Database: miEAA, GO Annotations indirect mature

microRNAs (9):
mmu-miR-10a-5p mmu-miR-139-5p mmu-miR-186-5p mmu-miR-208a-5p mmu-miR-24-3p mmu-miR-335-3p mmu-miR-425-5p mmu-miR-693-3p mmu-miR-9-5p
